Structure: adult antennal lobe projection neuron DA1 vPN
Species: Drosophila melanogaster
Database: Alliance of Genome Resources curated wild-type expression
Description: Adult uniglomerular antennal lobe projection neuron from the ventral neuroblast (ALv1) lineage whose dendrites mainly innervate antennal lobe glomerulus DA1 (Jefferis et al., 2007; Bates et al., 2020). It projects via the mediolateral antennal lobe tract to reach the lateral horn directly (Jefferis et al., 2007). This neuron is GABAergic and there is around one per hemisphere ((Jefferis et al., 2007; Bates et al., 2020).
Identifier: FBbt:00067372
Synonyms: adult uniglomerular antennal lobe projection neuron vDA1; DA1 vPN; DA1_vPN
Parent terms: is a mediolateral antennal lobe tract projection neuron 1; is a adult antennal lobe projection neuron DA1; is a adult GABAergic neuron

Genes expressed here (4):
- Chi (Chip): (adult stage, immunohistochemistry) PMID:17276922
- Lim1 (LIM homeobox 1): (adult stage, immunohistochemistry) PMID:17276922
- ct (cut): (adult stage, immunohistochemistry) PMID:17276922
- Ten-a (Tenascin accessory): (adult stage, immunohistochemistry) PMID:22425994
